Disease: GABA aminotransferase deficiency
Species: Drosophila melanogaster
Database: Alliance of Genome Resources disease annotations
Description: A gamma-amino butyric acid metabolism disorder that is characterized by a defect in the gene coding for gamma-aminobutyrate transaminase, which is responsible for catabolism of gamma-aminobutyric acid (GABA), an important, mostly inhibitory neurotransmitter in the central nervous system, into succinic semialdehyde.
Identifier: DOID:0060174
Synonyms: 4 alpha aminobutyrate transaminase deficiency; GABA-transaminase deficiency; Gamma aminobutyrate transaminase deficiency; gamma aminobutyric acid transaminase deficiency; gamma-amino butyric acid transaminase deficiency
Parent terms: is a gamma-amino butyric acid metabolism disorder; is a amino acid metabolic disorder
Evidence codes: IEA electronic annotation

Associated genes (1):
- Gabat (gamma-aminobutyric acid transaminase): implicated via orthology, IEA based on ABAT (Hsa)
